Organism: Rattus norvegicus
Source: Rat Genome Database disease ontology annotations
Evidence codes: ISO sequence orthology; ISS sequence or structural similarity

Genes annotated directly (1):
- Slc1a4 (solute carrier family 1 member 4): ISO from OMIM; ISO from ClinVar PMID:25741868; ISS from MouseDO

Disease: spastic tetraplegia, thin corpus callosum, and progressive microcephaly
An autosomal recessive intellectual developmental disorder characterized by neonatal or infantile onset of spastic tetraplegia, thin corpus callosum, progressive microcephaly, and severely impaired global development that has material basis in homozygous or compound heterozygous mutation in the SLC1A4 gene on chromosome 2p14.
Identifier: DOID:0070537
Synonyms: SLC1A4-related condition; SPASTIC TETRAPLEGIA-THIN CORPUS CALLOSUM-PROGRESSIVE POSTNATAL MICROCEPHALY SYNDROME; SPATCCM
Parent terms: is a autosomal recessive intellectual developmental disorder; is a microcephaly; is a hereditary spastic paraplegia; is a Agenesis of Corpus Callosum
